Compounds and their targets, DrugCentral
Organism: Acinetobacter pittii

sulbactam: ADC-18 protein (adc-18; pIC50 4.93; enzyme)
sulbactam: Beta-lactamase (adc-14; pIC50 5.95; enzyme)
sulbactam: Beta-lactamase (adc-16; pIC50 5.11; enzyme)
